Organism: Mus musculus (genes given as human orthologs)
Source: Harmonizome dataset Allen Brain Atlas Adult Mouse Brain Tissue Gene Expression Profiles
Set type: tissue
Association: gene-tissue associations by differential expression of gene across tissues
Measurement: gene expression by in situ hybridization

High expression (799):
HDDC2, DMP1, ACSL5, RAMAC, PKN3, TRIAP1, DCAF5, KLHL27, CYREN, RASSF10, UFD1, PDGFD, ARL16, IPO11, MRPL21, CALR, XK, NINJ1, THRSP, BLZF1, CRYGS, FBXL18, RWDD1, CFL2, DFFA,
NCF1, RHBDD3, NECTIN4, UTS2, CD55, SUPT4H1, KCNRG, RBAK, DDX56, KCNJ14, AP1G2, SLC41A2, SARM1, STK32A, PAPPA, KIF6, NIF3L1, STAR, GAL3ST1, CIDEC, CHODL, TFEB, PLAU, L3MBTL4, HIF1AN,
RPS6KB1, FGF1, AP1M1, BCL2, PTCD3, SLC25A30, PACRG, CST8, ABHD17A, OSTF1, KLRG1, DHRS1, NOG, ADAMTS14, ITGA9, TPD52L3, IGSF10, EPB41L3, TIMM8A, LAYN, NIPBL, TMEM185A, CISD3, CACYBP, AGTPBP1,
CEP295, SMC1A, NABP1, KLHL6, SCAMP1, CDK1, MCAM, WDR7, SNRNP25, ASXL1, MAEA, GTF2A1L, FHIP2A, APOBR, COMMD9, RMC1, EVPL, CAPN2, TIMM10, KLHL40, PFDN1, MTAP, TMEM121, GORAB, FAM8A1,
CAPN1, CDX4, PSMB2, CCT3, ZGRF1, PFN3, ESRP2, TSKS, IRX3, ITPR2, PARD3B, TMEM126B, ZNF420, BOD1, HTRA4, COQ10A, AHNAK2, ANGEL1, TMEM207, ZNF146, WDR59, CMPK2, GANC, SCRN3, TAB3,
R3HCC1L, C2orf69, ORC1, HARS1, UTS2B, ORAI1, COQ3, MOCS3, PYGB, SLC5A7, HAPSTR1, TTK, P2RX6, PROSER1, ADIPOR1, BEND6, SHISA4, NXT1, NAA25, TPP2, GLYAT, CYB5R1, HIBCH, CDKN3, ANKRD9,
TMEM150B, MLEC, MUTYH, HSPB8, THG1L, PCYT1A, SLC60A2, AP2M1, TSEN15, CHCHD7, HPS3, GPR68, HSPB2, CCDC191, CYP27B1, CD151, PTHLH, NOL9, CPEB1, PRXL2B, MSANTD1, EMID1, TRAPPC3, LGMN, SKIC2,
PRMT9, EPC2, DACH2, CKAP5, ANO10, STX8, CD164L2, UFM1, MEP1B, ABCC10, C6orf47, SPIRE2, TAL2, TOP1MT, TINF2, GEMIN8, USP14, NEFL, POLR1F, STIP1, GRAP, HSPB1, MAP1B, CMC1, TNS1,
PPIG, IL40, GPR34, MAK16, MSC, LGALS1, C1orf116, EPRS1, PHTF1, ENTPD3, YEATS2, VSX1, ENTPD7, ABCA5, CTHRC1, HELQ, POLG2, FGF18, GIMAP1-GIMAP5, KLK14, JAK1, EHD3, UBLCP1, DQX1, UTP14A,
CASP14, ABCA1, EDF1, MSN, ITM2A, RADX, NME1, PARVA, CXCR3, ECSCR, ZSCAN22, NXPE3, RIOX1, EXTL2, FERMT3, MOB2, UPP2, TRIM42, C1orf159, RHOBTB1, DHDDS, UBR7, NCOA7, MRPS18A, PRPF8,
CLIC3, IMPA1, EIF1AD, SPR, TBC1D5, COASY, PAQR7, P2RX5, MEA1, SLC9A7, RRN3, POLR1E, CAST, SMYD4, CRYGN, PHOSPHO1, DPYSL3, VGLL4, MYOM2, ZMYM1, SLC18A3, LMOD2, FBXW10, SNIP1, PPP2R2A,
SHCBP1, ANXA4, GSC, DDX10, VMP1, RPGRIP1L, ADAM23, IGHMBP2, GSR, BRAT1, CARD19, XKR6, TTC36, CCR9, PTGDR2, SENP5, DNAJC15, CCDC110, NDUFV2, BET1L, GTF2B, ANXA9, ZNF449, EDEM3, NOL12,
AHDC1, MTHFD1, CSAD, IZUMO3, TNFSF13B, UBAP1, BCO1, SLC35F2, PGAP4, TSLIG1, CCDC186, EID3, CDK8, COQ6, ATP5MF, TREML2, GLRX, H1-6, TMEM43, SYNC, ACSL6, MISO1, TREX2, KLHL9, RUVBL2,
TUBB1, POLL, SURF2, PMS2, RNASEH2C, SAP30L, CDA, CALCB, CAPZB, ANKRD35, ZC3HC1, ZNF366, PIN1, MRPS10, MFAP3L, ATG2A, TECR, TMPRSS12, SCRN2, BCL2L15, TSPAN12, PRIMPOL, CEP250, RABGEF1, FLT4,
MYDGF, IDI1, TMEM184C, RBM8A, AP5Z1, ARMCX1, DNAJA1, CHPF, SMIM19, SHISAL2B, TEX35, RNF113A, LARP4, PFDN4, PELI3, BNIP3, ADRA1A, LNX1, OR4B1, CCDC198, RAD23A, ITPR3, TM2D1, SSTR3, ESYT1,
PPP2R5E, ARHGAP9, FBXL15, ABCA9, SLC7A14, LZTS2, EIF4G2, DIAPH1, COX6B1, SPA17, BCL2L13, EMC9, TXNRD1, COX6A1, TDRD9, CCDC154, ENPEP, SFTPC, TMEM14A, ATP8A2, SCAMP2, DTX3L, TMEM86B, ITGBL1, BCHE,
DEF6, GEM, STX18, RAB3IP, FITM2, ODAD3, FLJ22184, ZDHHC3, TCF15, REL, MIPOL1, MED21, RPP30, CCR7, SF3B4, TYW1, ADAM19, COPS8, SPDYA, TANGO6, MTM1, RAB3GAP1, C8orf58, EML4, GXYLT2,
TRAPPC1, TRIM16, M6PR, CAMK1D, GPC1, IKBKG, HGSNAT, IL12RB2, SMIM20, TASL, PDCD6IP, MYADML2, HMCN1, HSD17B7, VPS41, APOBEC2, THEM6, CFAP184, TBX20, DMRT3, MTIF3, PFKM, RNASEH2B, HTRA1, CDR2L,
TMEM213, UBE2G1, APOH, MBNL2, NARS1, ANO4, EIF2S3, GOLPH3, ZNF274, RND3, ATP6V1G1, UBE4A, GIGYF2, ARL14EP, CAD, SYDE1, RUFY1, NAPG, NDUFC2, TSC22D2, COPS9, POLH, GXYLT1, HAPLN4, SI,
ABCF2, SKP1, SMCR8, PTTG1, RAPGEF1, CPM, UBR1, SDF2, NBAS, PEX6, HAUS3, CEP152, HFE, ASPNAT, TBCB, CCDC102A, CPA2, SIAE, MGAT3, RAB39B, EEF1AKMT1, TGM1, ABCB9, LYRM1, CCR3,
RBM46, CCSER2, JMJD6, CARS1, BLTP3A, RPF1, METAP1, AARS1, H1-3, NHERF2, ACE2, TMEM143, ST6GALNAC1, MROH9, AK8, COIL, SIMC1, CHRM2, MTA3, INSR, CCDC87, EIF1AX, TK1, RHOV, FBXO31,
RGP1, TMX3, SCAPER, QRSL1, ACLY, POLM, HECW1, SULT2B1, C17orf67, UPK3BL1, ABCA6, SYNDIG1, WWP1, FAM228A, DNPEP, RSL1D1, ZNF526, PMP22, IPO8, PRAF2, SSR2, COPS3, TUBB3, MUC5B, MANBA,
BCAS1, TUBA1B, NOP10, CYP4F2, TSEN2, POLR1C, NELFB, LCP1, RALA, SUCLA2, GTPBP3, ANGPTL4, LRRC14, LGI3, SLC45A1, DEXI, PPL, TMEM14C, MVB12A, HOXC10, TTC23, HEATR3, ERI2, SPARCL1, ELMOD2,
NEUROD4, FAM221B, ITGB1BP2, ZCRB1, NDUFB2, SPPL2C, PRRT3, MARCHF5, HR, TRAF3IP3, PPP1R3G, RTP4, IRAG1, PSTPIP1, FDXR, FES, PPP1R14B, FAM171A2, NOL6, TRIM38, CEP290, PARM1, CCDC124, GALC, SLC22A12,
CAMK2G, RICTOR, CYTH4, IARS2, ANXA2, SCYL1, CSGALNACT2, BRIX1, EIF2AK1, CLMB, SEC13, C5orf47, FAF1, EIF3B, PPP2R2D, ORAI3, SRPRA, PEX5L, VAMP1, SPEM1, BMS1, C1orf216, IREB2, VPS36, GP1BA,
SLC2A8, FBXO42, GYS1, SMIM7, NDUFA3, WARS2, PARG, RET, SLC45A3, WNK4, MAP3K13, DNAI7, SCRG1, LIG3, ENTPD2, PRPF19, BICD1, CKB, LYG2, ZNF8, FSAF1, CSNK1D, SUGT1, MRPL17, ST13,
SLC38A12, ISG20L2, SALL2, MEN1, SMIM8, TBC1D10B, JAGN1, EIF2A, OSBPL6, VCPIP1, AGMAT, ASB13, UQCRHL, ACOX2, CHD9, TRPM2, DARS1, SLC37A4, ARHGEF18, TMX2, CD40LG, MRPS18B, AKAP14, SEM1, LRRC49,
SPP2, ANAPC1, VWA5A, TMOD1, SRP19, SLC75A1, MRPL16, CSRP3, HIRIP3, IGDCC4, ARHGEF11, CCDC158, ATP5IF1, ELAVL1, FAM120B, LIFR, TANGO2, HDLBP, POLR2B, GSS, EXOC4, PSD4, EMC10, TUFT1, TSSK1B,
ZNF454, UTP11, PUS7L, ZFYVE9, HAS3, KHK, NUFIP2, GPR45, RFT1, ADAMTSL3, METTL13, SNURF, PSENEN, ELAPOR2, EEF1AKMT2, SCO1, HCCS, GLUL, DYNC1I1, UVRAG, WTAP, CGRRF1, HMOX2, MRPL54, TM4SF1,
SECISBP2, HSDL1, LMAN2, FBXO40, LRRC26, AMPH, CROT, AP4B1, MED4, NUCB1, YIPF1, ERCC5, DCK, GGA3, FKBP3, MRPL47, LYSMD2, GPSM1, ME1, HADHA, TIMM10B, P2RY2, NHS, ATMIN, FAM13C,
TMPRSS5, CSK, DYNC1LI2, EAF1, GUCD1, SERPINA6, UBE2D3, PRADC1, RPL7A, DLAT, HSPB6, SEC14L4, S100A10, CDHR5, CAMKMT, FCMR, CHRNA3, SAXO6, TMEM205, FAM234A, THNSL1, APMAP, FYB2, PMM1, POMT1,
APLP1, SLC38A9, SERPINA3, SLC10A4, TMEM26, CENPC, C2CD3, PAPOLB, MPC2, ZFP62, CCDC43, FBLN7, LCORL, PARP3, IP6K3, MRPS34, AIRIM, UHMK1, MAGEA11, MRPS33, CTIF, CAVIN3, PSMD5, GP2

Low expression (611):
DAPK2, COL9A3, PCDHGA10, FJX1, SLURP1, BSX, DPPA2, UNK, RAD51D, F11R, C8orf74, MEIOC, ADAM17, CCDC63, MANSC4, DNAH2, TREM1, FZD4, SOX4, SLC1A3, PRPH2, C11orf96, TBC1D21, ID2, FAM217B,
DNAAF6, GLCE, NFYA, LINGO2, HSPA12B, PPIC, AUTS2, ZC3H12B, TNFSF18, DNAI3, HEG1, ZNF667, GATA3, NUPR1, ACKR2, CYP17A1, PSMB10, BEX4, SESTD1, PRG2, DAPP1, ERCC8, C1QB, HOOK1, NOS3,
PDGFRA, NHERF4, RAMP2, CFAP141, SGSM2, PNRC2, SPNS3, NLRC4, NEURL4, SYNPO, GPR19, TRPC4, NCF2, ARL4A, MAPK4, FOXL1, LHFPL1, ATF5, SH3RF1, FBXL16, C10orf71, SUSD5, SBF2, KAT8, XBP1,
SLC10A1, TENT2, SPACA9, GRIK5, GPR142, SLC13A4, RBM39, KRT40, GPR161, POLQ, CLPX, MFSD2B, GTF3C4, ACVR2A, SCARF2, TMEM47, PLCB3, OTOG, TMEM236, CCDC15, CCL5, SLC26A3, SRP68, CDH11, LRRK2,
ARSK, SP4, TAF6, CXADR, CPNE2, CALB1, FAM217A, BCL11A, FOXA1, C1QTNF4, MESP2, PLEKHM1, GSX1, B3GNT2, FRAS1, FOXD1, HOXA9, AMER3, LOC152586, APOA5, MPZL3, IL21R, D2HGDH, COL9A2, TXLNB,
CCSER1, MYL12B, WNT5A, NUP153, SLC6A20, TMEM176B, ADH5, UGGT2, PSAPL1, GEMIN4, TM9SF1, PCDHGB2, AGAP2, PCK2, PCCA, SLC25A41, SLC35F1, COL8A2, FADS1, MYRIP, C11orf91, PCDHAC1, FOS, TFAP2D, FSHR,
LAMC1, ADGRF5, PHC1, HAND1, CRHR2, LOC100132146, GABRG3, CCNY, BMP2, MMS19, SLC6A6, MED1, RHBDF1, PCDHGA12, FAM219B, MBOAT1, CUL7, PPP1R16A, LIN9, DXO, PCDHGA4, SMAD2, OR2T1, CFAP74, EP300,
SH3KBP1, KDM6A, OSBPL3, TTLL10, ZNF428, SLC16A7, EN2, CDKN1B, PCDHGA11, CNTNAP3, LRFN5, TOM1L1, CIMIP2B, UTP15, CXorf66, RMDN1, SLC25A44, NFATC2IP, CSHL1, SLC6A3, KIF4A, CELF4, RPS10, KLRB1, KCND3,
MINDY4, BTG4, UNC5D, INAVA, LAMA4, DNAJC5B, ZNF354A, ADORA2B, FGD5, OR1I1, ITGA1, RNF169, ALG9, SH2D6, GTF2I, ZIC2, C1QTNF2, NT5DC3, MTA1, RIMS3, CBLL1, COQ4, CPNE5, CTDSPL, CDC42EP4,
STUM, SLC2A13, SHISA2, XYLT2, HEXB, CHRNE, LDB1, BAHCC1, LYPD6, KCTD12, ABL1, TMEM109, PROX1, IFNE, ASB2, TMEM72, SEMA6C, EID2B, CTSS, OR5I1, PHF3, MARCKSL1, RRAS2, OLFML1, HDGFL3,
C10orf53, CNDP1, FRMD6, MYOD1, FBXO17, RNF212, GALNT14, MYO1B, DCAF12L2, IYD, KNL1, TICAM1, RTL4, IL7R, ALDH3B1, HIC1, ARID5A, PPCDC, RTN4RL1, PLIN2, PCOLCE, SULF1, TOM1, EIF5A, HIPK2,
ABCB7, CNTLN, TRAK2, PHETA2, NADK, AHCTF1, ARHGAP31, CXCL14, SLC39A6, ZNRF1, SLX9, CPSF7, PCDHGA9, CCND1, IL10RB, KIT, GLDC, CHN2, FGF16, BICC1, RPL30, CHRM1, SMAGP, RELL1, MIER2,
CARD6, ODAM, MEF2C, OSGEP, LRATD1, BORCS6, OIT3, DCAF7, PCDHGA1, TRIML1, IGFBP3, GOT1L1, MYCBP, NPY, KIF24, NFKBIL1, PPEF1, ZEB2, METTL2A, CRYM, TMEM138, FCGRT, MEAF6, TBX3, COL25A1,
PABPN1, EBF1, RAD9B, CSRNP3, TCP11L2, FLRT1, SNCA, CSF3R, ZPR1, CYS1, OR6A2, CD37, CNKSR2, ITGAM, ZNF76, NEK8, ST6GALNAC2, CEP112, CTDSP1, SLPI, GRN, EGR3, RNF215, AMELY, PTPN1,
IL20RA, CACNB3, NCOR1, LRRC8D, AICDA, PAMR1, MAP3K19, SH3TC1, ZBTB7A, EYA1, PITX3, MCUR1, RNF186, EPS8L3, TOE1, OR8D4, PCDHGA7, RIPOR3, RRM1, SSH2, CNTN5, TSPAN14, FCGR2A, AP1S3, EFCAB6,
DRC11, IFI16, TNFRSF19, CCDC180, PRKCE, PPP6R2, ZC3H6, POF1B, TCEANC, DNAL4, KLF4, NCCRP1, GSTM1, DHX32, ITGAE, AGGF1, GRB7, RIPOR2, GABPB2, TLR9, COMMD3-BMI1, OMP, IQCF1, KCNG3, RGL3,
UNCX, PCDHGA3, CADM2, FOXG1, BRINP2, MIXL1, FCER1G, PEBP4, SLC66A2, SENP2, INTS14, KLHL5, USHBP1, NECTIN2, KIAA0753, COL22A1, THAP2, TNFAIP2, ASAH1, SLC6A13, LYSMD3, SNX30, SEMA4C, PRKX, AP2A2,
SLC6A7, PCDHA9, CAMKK2, XCL1, SKI, CMIP, TGFB2, CHML, LTBR, SNAP29, DSCAML1, AKAP8L, ITPRIPL2, SPINT2, GPR153, RBFOX2, PDE4B, CNR1, GDF1, GPR176, TXN2, TMEM119, SLC16A2, CPSF6, INHBA,
SPTSSA, BAG4, PIM1, BPIFA1, CASZ1, IL16, AGR2, LZTS3, IRF7, RPL27, RMDN3, EBF2, TMEM95, CPSF1, DRC1, HACD4, PTPRK, KHSRP, RGMA, CCDC169-SOHLH2, LAS1L, GAP43, THRB, CCL25, CRNKL1,
CD46, GADD45G, KAT14, ZNF641, SPMAP2L, IGFBPL1, TRIM55, LRRC30, SOCS3, IGSF1, IGLON5, ADCY6, HS3ST1, NPAS2, ASNSD1, PUM2, NEO1, IP6K2, CRTC3, KRT17, FBXL19, GNG10, SMAD5, HRH3, CWC22,
PTX4, CAMK2A, PRKAA2, NTSR1, MAP3K21, CHRM4, ZNF397, RNF2, HPX, GATA2, MIDN, SH3BP4, BPIFA3, CLEC11A, SYNPR, EPHX3, TMEM171, ARGLU1, LAMB1, AKAP3, OTX2, HIVEP1, CDK5R1, SHISA9, EPS8L1,
SLCO6A1, KLF6, CLMN, ANKRA2, PIEZO2, TP73, ADAMTS9, NCALD, ZW10, NDNF, ACOT1, ARSB, TRIM6-TRIM34, PCSK5, STAG3, RPS6KA2, IGSF8, NR2F1, SLC26A11, TTC14, SLC11A1, GPR17, GNAI2, APOBEC4, SYCP2,
FADS2, RBM15, PABPC5, CCN3, OR2V2, ANKUB1, NDUFA7, SOX12, MANSC1, CSNK2A2, ZNF445, PLSCR4, USP18, OTUB2, DAPL1, PARD6B, GRIA1, ZCWPW1, SLC9A3, PFN4, CCNK, FYB1, NLGN2, FBXL3, SRSF3,
PPP1R10, MORN1, RDH10, HPDL, RBPMS, RYBP, TNFSF13, DYRK1B, RAG1, NET1, OR10J5, FAM124A, OR5A1, CABP5, DENND10, PCDHA4, ZNF280C, HPCAL4, KCNQ5, TRIP13, SLITRK3, SLC6A1, ATP13A5, CDKN1A, LGSN,
OR51I2, SYT9, JUNB, FHIP1B, TUB, NUMBL, CHD2, CRMP1, WDR4, TRMT9B, CNOT10

Gene set: superficial stratum of r2Lim
